Compound: 1-(5-ISOQUINOLINESULFONYL)-2-METHYLPIPERAZINE
Species: Homo sapiens
Database: DSigDB
Evidence: ChEMBL activity

Targets (2):
- EHMT2 (euchromatic histone lysine methyltransferase 2): Potency 11220.2 nM
- ATAD5 (ATPase family AAA domain containing 5): Potency 8196.1 nM
